Factor: ZFP36 (ZFP36 zinc finger CCCH-type) (part 2 of 3)
Species: Homo sapiens
Database: GTRD 20.06
Method: at least one ChIP-seq meta-cluster of the factor in the promoter, -1000 to +100 bp from the transcription start site

Bound genes, continued:
ENSG00000250986, ENSG00000251187, ENSG00000251209, ENSG00000251298, ENSG00000251504, ENSG00000251604, ENSG00000252200, ENSG00000253133, ENSG00000253234, ENSG00000253320, ENSG00000253390, ENSG00000253395, ENSG00000253445, ENSG00000253535, ENSG00000253552, ENSG00000253560, ENSG00000253603, ENSG00000253610, ENSG00000253618, ENSG00000253633, ENSG00000253669, ENSG00000253698, ENSG00000254240, ENSG00000254363, ENSG00000254483,
ENSG00000254536, ENSG00000254635, ENSG00000254732, ENSG00000254887, ENSG00000254929, ENSG00000254979, ENSG00000255093, ENSG00000255104, ENSG00000255139, ENSG00000255239, ENSG00000255370, ENSG00000255432, ENSG00000255507, ENSG00000255508, ENSG00000255568, ENSG00000255790, ENSG00000255835, ENSG00000255872, ENSG00000255977, ENSG00000256028, ENSG00000256035, ENSG00000256164, ENSG00000256196, ENSG00000256769, ENSG00000256826,
ENSG00000256861, ENSG00000256950, ENSG00000256966, ENSG00000257135, ENSG00000257155, ENSG00000257221, ENSG00000257355, ENSG00000257514, ENSG00000257545, ENSG00000257767, ENSG00000257808, ENSG00000257830, ENSG00000258017, ENSG00000258074, ENSG00000258101, ENSG00000258186, ENSG00000258285, ENSG00000258311, ENSG00000258446, ENSG00000258457, ENSG00000258657, ENSG00000258674, ENSG00000258881, ENSG00000258957, ENSG00000258959,
ENSG00000259053, ENSG00000259054, ENSG00000259066, ENSG00000259098, ENSG00000259130, ENSG00000259132, ENSG00000259171, ENSG00000259251, ENSG00000259265, ENSG00000259288, ENSG00000259307, ENSG00000259319, ENSG00000259418, ENSG00000259466, ENSG00000259467, ENSG00000259580, ENSG00000259595, ENSG00000259641, ENSG00000259687, ENSG00000259709, ENSG00000259712, ENSG00000259742, ENSG00000259788, ENSG00000259826, ENSG00000259854,
ENSG00000259984, ENSG00000260170, ENSG00000260173, ENSG00000260213, ENSG00000260285, ENSG00000260338, ENSG00000260342, ENSG00000260352, ENSG00000260404, ENSG00000260430, ENSG00000260498, ENSG00000260521, ENSG00000260608, ENSG00000260641, ENSG00000260657, ENSG00000260678, ENSG00000260774, ENSG00000260778, ENSG00000260927, ENSG00000261259, ENSG00000261348, ENSG00000261420, ENSG00000261424, ENSG00000261427, ENSG00000261439,
ENSG00000261459, ENSG00000261575, ENSG00000262097, ENSG00000262099, ENSG00000262304, ENSG00000262481, ENSG00000262879, ENSG00000263020, ENSG00000263809, ENSG00000263917, ENSG00000264058, ENSG00000264070, ENSG00000264443, ENSG00000264488, ENSG00000264538, ENSG00000264920, ENSG00000265257, ENSG00000266202, ENSG00000266208, ENSG00000267001, ENSG00000267059, ENSG00000267110, ENSG00000267140, ENSG00000267149, ENSG00000267174,
ENSG00000267191, ENSG00000267228, ENSG00000267280, ENSG00000267282, ENSG00000267335, ENSG00000267385, ENSG00000267446, ENSG00000267533, ENSG00000267582, ENSG00000267598, ENSG00000267676, ENSG00000267706, ENSG00000267751, ENSG00000267858, ENSG00000267905, ENSG00000267952, ENSG00000267986, ENSG00000268061, ENSG00000268173, ENSG00000268784, ENSG00000268858, ENSG00000268938, ENSG00000269037, ENSG00000269110, ENSG00000269130,
ENSG00000269139, ENSG00000269145, ENSG00000269181, ENSG00000269321, ENSG00000269388, ENSG00000269514, ENSG00000269533, ENSG00000269954, ENSG00000269961, ENSG00000270299, ENSG00000270330, ENSG00000270344, ENSG00000270419, ENSG00000270549, ENSG00000270607, ENSG00000270775, ENSG00000270889, ENSG00000271002, ENSG00000271027, ENSG00000271040, ENSG00000271266, ENSG00000271414, ENSG00000271727, ENSG00000271741, ENSG00000271853,
ENSG00000271855, ENSG00000271874, ENSG00000272057, ENSG00000272086, ENSG00000272145, ENSG00000272146, ENSG00000272162, ENSG00000272172, ENSG00000272195, ENSG00000272259, ENSG00000272269, ENSG00000272273, ENSG00000272305, ENSG00000272438, ENSG00000272523, ENSG00000272645, ENSG00000272677, ENSG00000272693, ENSG00000272714, ENSG00000272741, ENSG00000272762, ENSG00000272894, ENSG00000273004, ENSG00000273015, ENSG00000273137,
ENSG00000273142, ENSG00000273155, ENSG00000273179, ENSG00000273184, ENSG00000273189, ENSG00000273249, ENSG00000273297, ENSG00000273432, ENSG00000273654, ENSG00000273674, ENSG00000273677, ENSG00000273812, ENSG00000273961, ENSG00000274430, ENSG00000274760, ENSG00000275011, ENSG00000275198, ENSG00000275294, ENSG00000275395, ENSG00000275550, ENSG00000275693, ENSG00000275725, ENSG00000275785, ENSG00000275834, ENSG00000276067,
ENSG00000276087, ENSG00000276100, ENSG00000276304, ENSG00000276784, ENSG00000277112, ENSG00000277496, ENSG00000277502, ENSG00000277527, ENSG00000277602, ENSG00000277718, ENSG00000277830, ENSG00000278050, ENSG00000278077, ENSG00000278144, ENSG00000278334, ENSG00000278454, ENSG00000278694, ENSG00000278822, ENSG00000278922, ENSG00000278952, ENSG00000279017, ENSG00000279071, ENSG00000279137, ENSG00000279140, ENSG00000279179,
ENSG00000279181, ENSG00000279229, ENSG00000279246, ENSG00000279259, ENSG00000279322, ENSG00000279401, ENSG00000279407, ENSG00000279453, ENSG00000279491, ENSG00000279527, ENSG00000279601, ENSG00000279617, ENSG00000279705, ENSG00000279713, ENSG00000279752, ENSG00000279799, ENSG00000279824, ENSG00000279841, ENSG00000279884, ENSG00000279886, ENSG00000279901, ENSG00000279933, ENSG00000279965, ENSG00000280022, ENSG00000280070,
ENSG00000280078, ENSG00000280110, ENSG00000280153, ENSG00000280156, ENSG00000280186, ENSG00000280194, ENSG00000280303, ENSG00000280331, ENSG00000280354, ENSG00000280359, ENSG00000280414, ENSG00000280440, ENSG00000280607, ENSG00000280987, ENSG00000281311, ENSG00000281938, ENSG00000282199, ENSG00000282742, ENSG00000282870, ENSG00000282988, ENSG00000283023, ENSG00000283101, ENSG00000283138, ENSG00000283143, ENSG00000283196,
ENSG00000283229, ENSG00000283234, ENSG00000283332, ENSG00000283342, ENSG00000283411, ENSG00000283563, ENSG00000283590, ENSG00000283635, ENTPD2, ENTPD4, ENTPD6, ENTREP2, EOLA1, EOLA1-DT, EOLA2, EOLA2-DT, EP300, EP400P1, EPB41L1, EPB41L2, EPB41L4B, EPB42, EPC1, EPC1-AS1, EPCIP-AS1,
EPG5, EPHA8, EPHB1, EPHB3, EPHX1, EPN3, EPOR, EPRS1, EPS15-AS1, EPS15L1, EPS8L1, EPS8L2, ERBB2, ERBIN, ERCC1, ERCC5, ERCC6, ERCC6L2, ERCC6L2-AS1, EREG, ERG, ERI2, ERI3, ERMAP, ERMN,
ERN1, ERRFI1, ERV3-1, ESAM, ESAM-AS1, ESPN, ESR2, ESRP1, ESYT1, ESYT2, ETFA, ETFDH, ETHE1, ETS2, ETV3, ETV4, ETV5, ETV6, EVA1B, EVI5L, EXD2, EXD3, EXOC2, EXOC3L1, EXOC3L4,
EXOC7, EXOC8, EXOG, EXOSC3, EXOSC6, EXPH5, EXTL1, EXTL2, EXTL3, EYA2, EYA3, EZR-AS1, F10-AS1, F12, F5, FAABTP, FAAH, FAAP20, FABP5P3, FADS1, FADS2, FAF1, FAH, FAHD1, FAM107B,
FAM110A, FAM111A, FAM111A-DT, FAM120A, FAM120AOS, FAM120B, FAM131B-AS2, FAM133B, FAM13A, FAM149B1, FAM162A, FAM167A, FAM168A, FAM217B, FAM219A, FAM227B, FAM228B, FAM234B, FAM241B, FAM32A, FAM3C, FAM50B, FAM53A, FAM76B, FAM78A,
FAM78B, FAM86B1, FAM86C1P, FAM86DP, FAM86MP, FAM8A1, FAN1, FANCG, FANCL, FAR2P2, FARP2, FARSA, FAS, FASN, FASTKD3, FASTKD4, FAU, FAXDC2, FBF1, FBLN2, FBN3, FBP1, FBRS, FBXL18, FBXL19,
FBXL5, FBXL8, FBXL9P, FBXO11, FBXO15, FBXO17, FBXO2, FBXO22, FBXO24, FBXO25, FBXO28, FBXO31, FBXO34, FBXO34-AS1, FBXO44, FBXO6, FBXO7, FBXW11, FBXW2, FBXW5, FBXW7, FBXW8, FCER2, FCGRT, FCHO1,
FCHSD2, FCMR, FCRL5, FDFT1, FDX1, FDXACB1, FEM1A, FEM1B, FEM1C, FER, FER1L4, FERMT3, FFAR3, FGD4, FGD5P1, FGF18, FGF21, FGF9, FGFBP2, FGFR1, FGFR1OP2, FGFR2, FGFR4, FGFRL1, FGGY,
FGR, FHAD1, FHL1, FHL2, FHOD3, FIBCD1, FILIP1L, FIS1, FITM2, FKBP10, FKBP8, FLI1, FLII, FLOT1, FLRT3, FLT3LG, FLYWCH2, FMC1, FMC1-LUC7L2, FMNL3, FNBP1, FNBP1L, FNDC1, FNDC3A, FNDC4,
FNDC5, FNTA, FO704657.1, FOLR1, FOS, FOSB, FOSL1, FOSL2, FOXA1, FOXA3, FOXH1, FOXI3, FOXJ2, FOXL1, FOXM1, FOXN3, FOXN4, FOXP4, FOXP4-AS1, FOXRED1, FP325332.1, FP565171.1, FPGS, FRA10AC1, FRG1,
FRG1-DT, FRG1BP, FRG1CP, FRG1HP, FRG1JP, FRMD4A, FRS2, FRS3, FRY, FSAF1, FSCN1, FSD1, FST, FSTL3, FTCD, FTH1, FUBP1, FUS, FUT1, FUT6, FUZ, FXN, FXYD2, FXYD5, FXYD6,
FYCO1, FYN, FYRD1, FZD1, FZD2, FZD4, FZD4-DT, FZD6, FZD7, G3BP1, G3BP2, G6PC3, G6PD, GAB2, GABBR2, GABPA, GABPB1, GAD1, GADD45A, GADD45B, GADD45G, GAL, GAL3ST1, GAL3ST4, GALE,
GALK2, GALNS, GALNT11, GALNT12, GALNT4, GALNT6, GALNT7, GAMT, GAN, GANC, GAR1, GAR1-DT, GARIN5A, GARS1, GAS2L1, GAS2L1P2, GAS2L2, GATA5, GATA6, GATA6-AS1, GATAD2A, GATAD2B, GATB, GATC, GATM,
GBA1, GBE1, GBP2, GBX1, GBX2, GCC2, GCGR, GCH1, GCKR, GCLC, GCLM, GCN1, GDAP1, GDF11, GDF15, GDI2, GDPD3, GDPD5, GDPGP1, GEMIN4, GEMIN5, GEMIN8, GET4, GFAP, GFER,
GFI1, GFI1B, GFOD1, GFPT2, GFRA2, GGA1, GGA2, GGCT, GGCTP1, GGCX, GGNBP2, GGT1, GGTLC2, GH1, GHET1, GHITM, GHRH, GHRHR, GIN1, GINS3, GINS4, GIPC1, GIPC2, GIT1, GJC1,
GJD4, GKAP1, GLB1, GLB1L3, GLCCI1, GLCE, GLDC, GLI1, GLIPR1L2, GLIPR2, GLIS2, GLIS3, GLMN, GLP2R, GLRX2, GLRX5, GLTC1, GLUD1P3, GM2A, GMCL1, GMEB2, GMFB, GMFG, GMNN, GMPR,
GMPS, GNA15-DT, GNAI2, GNAL, GNAQ, GNAS, GNB2, GNB5, GNE, GNG4, GNGT2, GNPNAT1, GNPTG, GOLGA1, GOLGA3, GOLM2, GOLPH3, GOLPH3L, GOLT1B, GON4L, GORASP1, GORASP2, GOT2, GP6, GPANK1,
GPAT4, GPATCH2, GPATCH2L, GPBP1L1, GPC3, GPCPD1, GPD1, GPHN, GPI, GPKOW, GPN3, GPNMB, GPR108, GPR132, GPR137, GPR137C, GPR152, GPR153, GPR162, GPR17, GPR35, GPR63, GPR68, GPRC5B, GPRC5C,
GPSM1, GPX4, GRAMD1A, GRAMD1B, GRAMD1C, GRAP2, GRASLND, GRB7, GRHPR, GRIFIN, GRIK1-AS3, GRIK4, GRIN2A, GRIP2, GRK5-AS1, GRK6, GRM1, GRM8-AS1, GRN, GSDMD, GSE1, GSK3B, GSK3B-DT, GSN, GSPT1,
GSTCD, GSTP1, GTF2A1, GTF2A1-AS1, GTF2E2, GTF2H4, GTF2I, GTF2IP12, GTF2IRD1, GTF3A, GTF3C2, GTF3C2-AS2, GTF3C3, GTF3C5, GTF3C6, GTPBP3, GTPBP6, GTPBP8, GUCD1, GUSBP1, GUSBP11, GUSBP2, GVQW3, GXYLT2, GYPE,
GYS1, H1-2, H1-3, H1-4, H1-9P, H2AC11, H2AC17, H2AC20, H2AC25, H2AC7, H2AX, H2AZ1, H2AZ2-DT, H2BC11, H2BC17, H2BC21, H2BC26, H2BC6, H2BC7, H2BC9, H3-3A, H3-3B, H3C12, H3P41, H4C11,
H4C12, H4C13, H4C16, H4C2, H4C3, H4C4, H4C5, H4C6, H4C8, H6PD, HAAO, HACD3, HACL2, HADHA, HAGH, HAGHL, HAPLN2, HAPLN4, HASPIN, HAUS5, HAUS7, HAUS8, HBP1, HCG22, HCG25,
HCG27, HCG9, HCP5, HCRTR1, HDAC1, HDAC11, HDAC5, HDAC7, HDDC3, HDGF, HDGFL2, HEATR5A, HEATR5A-DT, HELQ, HEMGN, HEMK1, HEMK2, HEPH, HERC1, HERC3, HERC4, HERC6, HERPUD1, HES1, HEXIM1,
HEY2, HEY2-AS1, HEYL, HGFAC, HIBCH, HIC1, HID1, HIF1A, HIF1AN, HIKESHI, HILPDA, HILPDA-AS1, HINFP, HINT1, HINT3, HIPK3, HIPK4, HIRA, HIST1H3B, HIVEP2, HIVEP3, HJURP, HJV, HK1, HLA-DMA,
HLA-DPB1, HLA-E, HM13, HMBS, HMCN2, HMG20B, HMGA1, HMGB1, HMGB1P43, HMGB3P22, HMGCR, HMGN1, HMGN1P9, HMGN2, HMGN4, HMGXB3, HMGXB4, HMOX2, HMX3, HNF4A-AS1, HNRNPA2B1, HNRNPAB, HNRNPD, HNRNPF, HNRNPL,
HNRNPM, HNRNPUL1, HNRNPUL2, HNRNPUL2-BSCL2, HOMER1, HOOK2, HOXA11-AS, HOXA13, HOXA3, HOXB-AS1, HOXB2, HOXB3, HOXB5, HPCA, HPCAL1, HPF1, HPN, HPS4, HRAS, HRH1, HS1BP3, HS3ST3A1, HSBP1, HSD11B1-AS1, HSD11B1L,
HSD17B11, HSD17B12, HSD17B14, HSD17B2, HSD17B6, HSD3B7, HSDL1, HSF2, HSP90AA1, HSP90AB1, HSP90B1, HSPA12A, HSPA14, HSPA1B, HSPA5, HSPA5-DT, HSPA6, HSPB7, HSPB8-AS1, HSPB9, HSPD1, HSPE1, HSPE1-MOB4, HSPG2, HTD2,
HTR4, HTR5A, HUWE1, HVCN1, HYCC1, HYOU1, IBA57, IBA57-DT, ICA1L, ICAM1, ICAM4, ICAM5, ICMT, ICMT-DT, ID1, ID2, ID2-AS1, ID3, IDH1, IDH3G, IDUA, IER2, IER3IP1, IER5, IER5L,
IFI16, IFI27, IFI30, IFITM1, IFITM2, IFITM9P, IFT140, IFT38, IFT56, IGBP1P3, IGDCC4, IGF1, IGFBP3, IGFL4, IGFLR1, IGHA1, IGHA2, IGHMBP2, IGLV1-36, IGLV1-40, IGLV1-47, IGLV2-18, IGLV4-60, IGLV4-69, IGLV6-57,
IGLV9-49, IGLVV-66, IGSF21, IGSF3, IKBKB, IKBKG, IKZF3, IKZF4, IL10RA, IL12RB1, IL17RA, IL17RC, IL17REL, IL18R1, IL1A, IL1R1, IL1RAP, IL20, IL20RB, IL2RB, IL2RG, IL34, IL40, IL4I1, IL4R,
IL5RA, IL6R, IL6ST, IL9R, IL9RP6, ILF3, ILF3-DT, ILK, ILRUN, IMMP2L, IMMT, IMPA2, IMPDH2, INAVA, INF2, ING1, ING2, ING2-DT, ING4, INKA1, INKA2, INKA2-AS1, INO80B, INO80B-WBP1, INO80C,
INPPL1, INSIG1, INSIG1-DT, INSIG2, INTS1, INTS10, INTS11, INTS12, INTS13, INTS14, INTS15, INTS6, INTS6-AS1, INTS6L, INTS6L-AS1, IPMK, IPO13, IPO9, IPO9-AS1, IPPK, IQCC, IQCE, IQCH, IQGAP1, IQSEC1,
IQSEC2, IRF2, IRF2-DT, IRF2BP1, IRF3, IRF4, IRF8, IRF9, IRGQ, IRS2, IRX6, ISCA2, ISG15, ISG20, ISG20L2, ISL2, ISLR2, ISM1, ISOC2, IST1, ITFG1, ITGA11, ITGA3, ITGA4, ITGA7,
ITGA9, ITGAE, ITGAL, ITGAX, ITGB1, ITGB1-DT, ITGB1BP1, ITGB2, ITGB3BP, ITGB5, ITGB8, ITIH1, ITK, ITLN2, ITPK1, ITPKC, ITPR1, ITPR1-DT, ITPRIPL2, ITSN1, IVNS1ABP, IZUMO4, JADE1, JAG1, JAK2,
JAK3, JDP2, JMJD1C, JMJD4, JOSD1, JOSD2, JPX, JRK, JUNB, JUND, JUP, KANK2, KANSL1, KANSL1-AS1, KANSL2, KANSL3, KANTR, KARS1P2, KAT2A, KAT5, KAT6A, KAT6B, KATNB1, KATNIP, KAZALD1,
KBTBD4, KBTBD6, KBTBD6-DT, KCNAB2, KCNB1, KCNC3, KCNC4, KCND1, KCNE3, KCNF1, KCNG4, KCNH1, KCNH2, KCNH3, KCNH6, KCNIP2, KCNIP3, KCNK1, KCNK5, KCNMB1, KCNN1, KCNQ1, KCNQ2, KCNS1, KCNS2,
KCNT1, KCP, KCTD10, KCTD16, KCTD17, KCTD19, KCTD2, KCTD21, KCTD3, KCTD5, KCTD7, KDELR1, KDM1A, KDM2B, KDM3A, KDM3B, KDM4B, KDM4C, KDM6A, KDM8, KDSR, KHDC1, KHDRBS1, KHDRBS3, KHK,
KHSRP, KIAA0319, KIAA0319L, KIAA0513, KIAA0930, KIAA1217, KIAA1549, KIAA1586, KIAA1671, KIAA1958, KIF16B, KIF19, KIF1B, KIF21A, KIF22, KIF2A, KIF3B, KIF3C, KIFAP3, KIFC1, KIFC2, KIFC3, KIRREL3, KISS1, KISS1R,
KLC3, KLF11, KLF13, KLF14, KLF17, KLF2, KLF2-DT, KLF2P2, KLF7, KLHDC10, KLHDC3, KLHDC4, KLHDC9, KLHL11, KLHL12, KLHL17, KLHL20, KLHL22, KLHL26, KLHL27, KLHL32, KLHL35, KLHL36, KLK1, KLK10,
KLK15, KLK8, KMT2A, KMT2B, KMT2C, KMT2D, KNL1, KPNA2, KPNB1, KPNB1-DT, KPTN, KRABD3, KRAS, KRT10, KRT14, KRT15, KRT222, KRT4, KRT42P, KRT7, KRT73-AS1, KRT8, KRT86, KRTAP12-1, KRTAP5-AS1,
KRTDAP, KSR1, KTN1, KXD1, KYAT3, LACTB, LACTB2, LACTB2-AS1, LACTBL1, LAD1, LAIR1, LAMTOR2, LAMTOR5-AS1, LANCL2, LAPTM5, LARP1, LARP1B, LARS2, LASP1, LATS1, LATS2, LBH, LBX1-AS1, LCA5L, LCAT,
LCN8, LCORL, LCP1, LCT-AS1, LCTL, LDAF1, LDAH, LDB1, LDHB, LDLR, LDLRAD4, LDLRAP1, LECT2, LENG1, LENG8, LENG8-AS1, LEPR, LEPROT, LETM1, LGALS1, LGALS12, LGALS2, LGALS4, LGI4, LGR6,
LHFPL5, LHX1, LHX9, LIF, LIFR, LIG1, LIG4, LIMA1, LIMD1, LIMS2, LINC00051, LINC00229, LINC00240, LINC00269, LINC00336, LINC00467, LINC00552, LINC00620, LINC00629, LINC00635, LINC00640, LINC00847, LINC00853, LINC00856, LINC00879,
LINC00881, LINC00886, LINC00906, LINC00910, LINC00926, LINC00951, LINC00958, LINC00996, LINC01011, LINC01089, LINC01101, LINC01124, LINC01140, LINC01149, LINC01159, LINC01169, LINC01194, LINC01234, LINC01251, LINC01260, LINC01270, LINC01275, LINC01287, LINC01347, LINC01366,
LINC01391, LINC01399, LINC01409, LINC01426, LINC01451, LINC01503, LINC01535, LINC01547, LINC01562, LINC01569, LINC01572, LINC01600, LINC01623, LINC01629, LINC01637, LINC01671, LINC01686, LINC01716, LINC01767, LINC01770, LINC01849, LINC01888, LINC01962, LINC01978, LINC01979,
LINC02018, LINC02028, LINC02029, LINC02043, LINC02140, LINC02166, LINC02168, LINC02210, LINC02210-CRHR1, LINC02226, LINC02236, LINC02288, LINC02356, LINC02366, LINC02453, LINC02458, LINC02482, LINC02517, LINC02560, LINC02577, LINC02583, LINC02613, LINC02729, LINC02739, LINC02749,
LINC02798, LINC02800, LINC02846, LINC02863, LINC02868, LINC02900, LINC02901, LINC02980, LINC02983, LINC03009, LINC03021, LINC03046, LINC03048, LINC03052, LINC03126, LINC03143, LINC03146, LINC03227, LINC03235, LINGO1, LINGO1-AS2, LIPA, LIPT1, LIPT2, LIPT2-AS1,
LITAF, LITATS1, LIX1, LLGL2, LMAN2, LMBRD1, LMNA, LMNB2, LNX1, LOC100128770, LOC100130612, LOC100131496, LOC100310782, LOC100418723, LOC100422399, LOC100422418, LOC100506235, LOC100652758, LOC101060067, LOC101927344, LOC101927608, LOC101927702, LOC101928053, LOC101928093, LOC101929021,
LOC101929408, LOC101929494, LOC101929609, LOC102546299, LOC102723831, LOC102723971, LOC105369908, LOC105370777, LOC105371240, LOC105372244, LOC105372295, LOC105372705, LOC105372725, LOC105372738, LOC105373418, LOC105374655, LOC105374796, LOC105375070, LOC105375303, LOC105375781, LOC105375903, LOC105376892, LOC105378044, LOC105378482, LOC105379327,
LOC107984010, LOC107984948, LOC112268198, LOC115308161, LOC121627959, LOC124900270, LOC124900275, LOC124900284, LOC124900316, LOC124900333, LOC124900372, LOC124901355, LOC124901582, LOC124902860, LOC124903398, LOC124903629, LOC124903667, LOC124904522, LOC124904715, LOC124904890, LOC124906712, LOC127814295, LOC154449, LOC338694, LOC388282,
LOC389602, LOC403312, LOC646012, LOC730098, LOC730668, LONP1, LONP2, LOX, LOXL1, LPAR5, LPCAT1, LPCAT4, LPIN2, LPIN3, LRCH1, LRCH3, LRCH4, LRFN1, LRFN4, LRG1, LRIG1, LRIT3, LRP10, LRP3, LRP4,
LRP8, LRRC1, LRRC20, LRRC25, LRRC27, LRRC34, LRRC36, LRRC37A5P, LRRC41, LRRC45, LRRC47, LRRC4C, LRRC71, LRRC8B, LRRC8C, LRRD1, LRRK1, LRSAM1, LRWD1, LSM5, LSM7, LSP1, LSR, LST1, LTB4R2,
LTBP1, LTBP4, LTO1, LUC7L2, LUCAT1, LYL1, LYN, LYPD5, LYRM1, LYRM9, LYSET, LYSMD1, LZIC, LZTS3, MACIR, MACROH2A1, MAD2L1, MAD2L2, MADCAM1, MAF1, MAFA, MAFF, MAGEA12, MAGEB1, MAGI1,
MAGI3, MAGIX, MAGT1, MAHAC, MAIP1, MALAT1, MALT1, MALT1-AS1, MAML1, MAML3, MAN1A2, MAN1C1, MAN2A1, MAN2B1, MAN2B2, MAN2C1, MANBAL, MANCR, MAP1LC3B, MAP1S, MAP2K1, MAP2K2, MAP2K3, MAP2K4, MAP3K1,
MAP3K10, MAP3K11, MAP3K12, MAP3K13, MAP3K14, MAP3K20, MAP3K4, MAP3K6, MAP3K7CL, MAP4, MAP4K1, MAP4K2, MAP4K4, MAP7-AS1, MAPK10, MAPK11, MAPK14, MAPK1IP1L, MAPK6, MAPK6-DT, MAPK8IP3, MAPKBP1, MAPRE3, MAPT, MARCHF10,
MARCHF2, MARCHF3, MARCHF4, MARCHF6, MARCHF6-DT, MARCHF8, MARK2, MARK4, MARS2, MASP1, MAST1, MAST3, MAT2A, MATCAP2, MATK, MATN1-AS1, MATR3, MAX, MAZ, MB, MBD1, MBD2, MBD3, MBD3L1, MBD4,
MBD5, MBLAC2, MBOAT4, MBOAT7, MBP, MBTPS2, MC5R, MCCC2, MCEE, MCF2L, MCF2L2P1, MCFD2, MCIDAS, MCL1, MCM5, MCM8, MCOLN1, MCRIP2, MCTP1, MCUR1, MDFI, MDGA1, MDK, MDS2, MEA1,
MECOM, MED10, MED12L, MED13, MED14, MED15, MED18, MED20, MED23, MED25, MED26, MED4, MED8, MEF2C, MEF2D, MEGF11, MEGF6, MEGF8, MEGF9, MEIS2, MEIS3, MELTF, MEPCE, MET, METAP1,
Metazoa_SRP, METTL1, METTL13, METTL15, METTL25, METTL25B, METTL26, METTL2A, METTL5, METTL6, METTL9, MEX3C, MFGE8, MFNG, MFRP, MFSD11, MFSD8, MGAT3-AS1, MGAT4B, MGAT5B, MGME1, MGRN1, MHENCR, MIA2, MIA2-AS1,
MIA3, MIB1, MIB2, MICAL1, MICAL2, MICAL3, MICB, MICU1, MIDEAS, MIEF1, MIER1, MIF, MIF4GD, MIF4GD-DT, MIGA1, MIIP, MINK1, MINPP1, MIR1185-1, MIR1205, MIR1207, MIR1208, MIR1249, MIR1284, MIR1302-3,
MIR142HG, MIR153-1, MIR1538, MIR154, MIR17HG, MIR1915, MIR193B, MIR194-2HG, MIR210, MIR210HG, MIR300, MIR3153, MIR3155A, MIR3178, MIR3181, MIR3185, MIR3188, MIR3189, MIR3190, MIR345, MIR3619, MIR3646, MIR3681HG, MIR379, MIR3912,
MIR3914-2, MIR3928, MIR4259, MIR4311, MIR4425, MIR4458HG, MIR4462, MIR4477A, MIR4506, MIR4515, MIR4525, MIR4530, MIR4531, MIR4674, MIR4701, MIR4706, MIR4734, MIR4790, MIR4798, MIR496, MIR4999, MIR5087, MIR5091, MIR5191, MIR5195,
MIR548AJ2, MIR548AM, MIR548AW, MIR548H2, MIR5708, MIR6068, MIR607, MIR6078, MIR6745, MIR6753, MIR6781, MIR6782, MIR6812, MIR6860, MIR6881, MIR7-3, MIR7-3HG, MIR7106, MIR7153, MIR759, MIR762HG, MIR7845, MIR7973-1, MIR7973-2, MIR7974,
MIR7976, MIR7977, MIR9-1, MIR9-1HG, MIR9-3HG, MISO1, MISP, MITD1, MIX23, MKNK1, MKNK2, MKRN2, MKRN3, MLEC, MLF1, MLF1-DT, MLLT1, MLLT3, MLST8, MLXIPL, MLYCD, MMACHC, MMEL1, MMP17, MMP2,
MMP28, MMRN2, MMUT, MNAT1, MOAP1, MOB1A, MOB1B, MOB3C, MOB4, MOCS3, MOGAT2, MOGS, MOK, MON1A, MON2, MORC3, MORN1, MOSPD1, MOV10L1, MPC1, MPHOSPH10, MPHOSPH9, MPO, MPP2, MPRIP,
MPST, MRC2, MRFAP1L2, MRGPRG-AS1, MRNIP, MRO, MROH5, MROH7, MROH8, MRPL1, MRPL16, MRPL17, MRPL21, MRPL24, MRPL3, MRPL30, MRPL33, MRPL34, MRPL35, MRPL36, MRPL38, MRPL39, MRPL4, MRPL40, MRPL44,
MRPL49, MRPL50, MRPL51, MRPS11, MRPS15, MRPS17, MRPS18C, MRPS2, MRPS23, MRPS31, MRPS31P5, MRPS33, MRPS34, MRPS5, MRS2, MS4A15, MSANTD2, MSANTD2-AS1, MSANTD3, MSC, MSC-AS1, MSH3, MSH5, MSH5-SAPCD1, MSI2,
MSL3, MSLNL, MSN, MST1, MSTO1, MT2A, MTA1, MTCH1, MTCH2, MTCL2, MTERF1, MTERF4, MTF2, MTFMT, MTFP1, MTHFD1L, MTHFSD, MTIF2, MTIF3, MTMR12, MTMR14, MTMR4, MTMR8, MTO1, MTR,
MTRF1L, MTRFR, MTRR, MTUS1, MTX2, MUC12-AS1, MUC17, MUCL1, MUS81, MVB12A, MXD1, MXD4, MXI1, MYADM, MYB, MYCBP2, MYCL, MYG1, MYH9, MYL11, MYL12A, MYL4, MYL5, MYL6B, MYLIP,
MYNN, MYO15A, MYO15B, MYO18A, MYO18B, MYO1C, MYO1D, MYO1F, MYO3B-AS1, MYO5A, MYO5C, MYO7A, MYO9B, MYOM1, MYOM3, MYRF, MYRF-AS1, MZT1, MZT2A, MZT2B, N4BP2, NAA16, NAA20, NAA30, NAA35,
NAA38, NAA40, NAB2, NABP1, NACA, NACC1, NADK2, NAE1, NAGLU, NALT1, NAPA, NAPB, NAPEPLD, NAPG, NAPSB, NARF, NARF-AS2, NAT10, NAV2, NBEAL2, NBR1, NCAPD2, NCAPD3, NCAPG2, NCBP2,
NCBP2AS2, NCBP3, NCDN, NCEH1, NCF4, NCKAP1, NCKAP1L, NCLN, NCOA3, NCOA4, NCOA7, NCOR2, NDEL1, NDOR1, NDRG1, NDUFA10, NDUFA13, NDUFA3, NDUFA6, NDUFA6-DT, NDUFAF1, NDUFAF3, NDUFAF4, NDUFAF6, NDUFB10,
NDUFB11, NDUFB4, NDUFB7, NDUFS1, NDUFS3, NDUFS4, NDUFS7, NDUFS8, NDUFV1, NDUFV1-DT, NDUFV2, NDUFV2-AS1, NDUFV3, NEAT1, NECAB2, NECAB3, NECAP2, NECTIN1, NEDD1, NEDD4, NEDD4L, NEDD9, NEIL2, NEK6, NEK7,
NELFA, NELFB, NELFCD, NELFE, NEMF, NEMP2, NEMP2-DT, NES, NEURL1, NEURL2, NEURL3, NFAT5, NFATC2, NFATC3, NFATC4, NFE2, NFE2L2, NFIC, NFIL3, NFIX, NFKB2, NFKBIA, NFKBIL1, NFKBIZ, NFX1,
NFYC, NGFR-AS1, NHLRC3, NHLRC4, NIBAN1, NIBAN3, NICOL1, NIFKP3, NIN, NINJ2-AS1, NIPAL3, NIPAL4, NIPBL, NIPSNAP1, NIPSNAP2, NKAIN1, NKAIN4, NKAPP1, NKG7, NKIRAS2, NKPD1, NKTR, NKX2-1, NKX6-3, NLE1
